Transcription factor: SREBF1 (sterol regulatory element binding transcription factor 1)
Species: Homo sapiens
Database: ChEA3, GTEx co-expression library
Content: the 300 genes whose expression follows the factor's most closely across GTEx samples

Co-expressed genes (300):
EPHX1, AKR1B1, AS3MT, LINC00887, DHCR24, LINC01807, FDXR, MAP3K15, MGARP, CYP17A1, GALM, CYB561A3, RARRES2, ABCB1, STAR, CYP21A2, NR0B1, IDH1, CYP11A1, SLC16A9, CYB5B, KCNK3, BABAM2, ALAS1, AADAC,
GSTA3, TM7SF2, RGN, SOAT1, AOX1, AMHR2, LONP1, RDX, HDHD3, GSTA4, ADGRV1, ZNF280A, KLHL4, DDB1, RMDN2, SLC47A1, C1QTNF1-AS1, C2CD2, ALAD, ZNF275, PYY2, HSD3B2, SLC40A1, TBX3, SNTB1,
KCNJ5, GSTA1, CREBL2, KCNN2, SCARB1, CTSA, LINC01502, CTNNAL1, ABCC3, GNS, MAP3K5, TMEM150C, TKFC, SLC8B1, SULT2A1, TMEM138, PEX3, MRAP, CYP11B1, ABCF3, GNPTG, ALDH3A2, CLRN1, ZBED10P, LINC02691,
ABCA1, MRPL49, TBC1D8B, GASK1B, KCTD3, SLC23A2, AQP11, PPIF, WHRN, TRIM24, FDX1, APOE, PLBD2, FADS2, ALDH9A1, QPRT, ASB4, SLC16A2, PAPSS2, C4B, MCOLN3, MGST1, GSTA5, LINC01778, PPIAP46,
C8orf33, TPD52L1, SMIM14, POR, SERINC5, KCNQ1, TXN2, UROD, COMT, DLK1, SCAP, CERS2, SAT2, PEBP1, SEMA6A, SPTSSA, NIT1, RNF128, LRRC61, BORCS7, FBXO9, PRLR, ELP1, ZSWIM5, CYP2W1,
NCBP2L, HHAT, NR5A1, MYO7A, COBLL1, RBBP7, LINC01814, CYP17A1-AS1, MMAB, TMEM209, PARP3, PRDX3, IREB2, FNDC4, EBP, SLC46A1, ACSF2, MOCOS, DNAI3, PCCB, IFITM10, AKAP7, FERMT1, MCF2, ALG14,
CELA1, HIBCH, PLEKHA5, UNG, APOC1, MC2R, SERPINA5, ARHGEF40, PAQR5, CILK1, MTRNR2L5, EPHX2, SLC37A2, ATR, SLC35F5, TBC1D4, VAT1, RBKS, CLPTM1, GSS, ME1, PDSS2, CD46, MORC4, VEPH1,
TSPAN12, TMEM41A, HS2ST1, GRHPR, KLHDC8B, GOLM1, PORCN, DUSP16, LINC02363, OSBP, RER1, PHACTR2, SGSH, CYP21A1P, CACNA1D, LINC02243, HIBADH, CIMIP2B, MLEC, SUOX, SNORA59B, COMMD4, EBPL, PCCA, BST2,
ERV3-1, LMBR1, C4A, ZNF503-AS2, TRUB1, NR1H4, JADE3, C1RL, ADIPOR2, DHCR7, MIR33B, TTC8, QPCT, PDGFD, LACTB2, MCCC2, HSPA9, CDH12, PGRMC1, NXPH1, KCTD14, COX7A2L, GIPC2, GRB14, LINC00174,
MCFD2, ITPR2, KIAA1958, KIF16B, CCN3, ACSS3, PLEK2, HS6ST1, MLXIPL, LRRN3, TMEM208, ALKAL2, NHSL3, IL17RC, FCN2, ST3GAL5, NUP62CL, ABHD14B, LDLR, SHPK, TST, FAM43B, OAF, MINAR1, RIMS2,
TRAPPC2L, COASY, NBPF1, UNC119B, RAET1G, ABCG1, TSFM, TMBIM6, HSPD1, TXNRD2, PEG10, LDAH, CAAP1, CTSD, ACADVL, SMARCA1, KCNG3, ENPP3, INTS9, SHH, RARS2, FANCL, NAT9, ZNF117, SLC26A1,
FAH, SHLD2, ACP1, RBM47, NFS1, PNKP, AGFG2, CLCN7, ZMYM3, LINC00683, TMCO1, LRMDA, MERTK, BBS2, AKR7A2, MINPP1, AUH, SS18, LGALS3BP, VWA5B2, GLMP, MTG1, PIK3R2, CHCHD2, ST3GAL4
